Organism: Sus scrofa
Source: Gene Ontology annotations
Aspect: biological process
Evidence codes: IEA electronic annotation

Genes annotated directly (1):
- ASCL2 (achaete-scute family bHLH transcription factor 2): involved in, IEA

GO term: chorionic trophoblast cell development
The process whose specific outcome is the progression of the chorionic trophoblast over time, from its formation to the mature structure. Cell development does not include the steps involved in committing a cell to a specific fate.
Identifier: GO:0060719
Parent terms: is a cell development; part of chorionic trophoblast cell differentiation
